Translation Of Replicase And Assembly Of The Replication Transcription Complex 9679504
Homo sapiens, Enrichr library Reactome Pathways 2024

Set type: genes taking part in a curated pathway
Resource: https://reactome.org/download-data

Genes (18):
SYNE1, UVRAG, CHMP2B, MAP1LC3B, BECN1, CHMP7, CHMP4A, SARS CORONAVIRUS, REP, CHMP6, CHMP3, PIK3R4, GDI1, 9B, PIK3C3, CHMP4B, CHMP2A, CHMP4C
